# regulation of skeletal muscle adaptation (GO:0014733)

Organism: Homo sapiens
Source: miEAA, GO Annotations indirect mature

microRNAs (23):
- hsa-miR-1-3p
- hsa-miR-1268a
- hsa-miR-16-5p
- hsa-miR-186-5p
- hsa-miR-204-5p
- hsa-miR-211-5p
- hsa-miR-2116-3p
- hsa-miR-219a-5p
- hsa-miR-3156-3p
- hsa-miR-331-3p
- hsa-miR-4301
- hsa-miR-4704-5p
- hsa-miR-4753-3p
- hsa-miR-4755-5p
- hsa-miR-483-3p
- hsa-miR-5006-3p
- hsa-miR-5088-3p
- hsa-miR-532-3p
- hsa-miR-5571-5p
- hsa-miR-623
- hsa-miR-6749-3p
- hsa-miR-6809-3p
- hsa-miR-6890-3p
